Disease: 3-methylglutaconic aciduria type 3
Species: Caenorhabditis elegans
Database: Alliance of Genome Resources disease annotations
Description: A 3-methylglutaconic aciduria that has material basis in mutation in homozygous mutation in the OPA3 gene on chromosome 19q13.32.
Identifier: DOID:0110004
Synonyms: 3-methylglutaconic aciduria, type III; autosomal recessive optic atrophy plus syndrome; autosomal recessive optic atrophy type 3; Costeff optic atrophy syndrome; Costeff syndrome; infantile optic atrophy with chorea and spastic paraplegia
Parent terms: is a autosomal recessive disease; is a 3-methylglutaconic aciduria; is a choreatic disease; is a hereditary spastic paraplegia; is a optic atrophy
Evidence codes: IEA electronic annotation

Associated genes (1):
- H43I07.1 (OPA3-like protein;Peroxin-14): implicated via orthology, IEA based on OPA3 (Hsa), Opa3 (Mmu), opa3 (Dre)
